GO term: negative regulation of endocytosis
Species: Caenorhabditis elegans
Database: Gene Ontology annotations
Description: Any process that stops, prevents, or reduces the frequency, rate or extent of endocytosis.
Identifier: GO:0045806
Synonyms: down regulation of endocytosis; down-regulation of endocytosis; downregulation of endocytosis
Parent terms: is a regulation of endocytosis; is a negative regulation of transport; is a negative regulation of cellular component organization
Regulates: negatively regulates endocytosis
Child terms with annotated genes: negative regulation of phagocytosis (7)
Aspect: biological process
Evidence codes: IGI genetic interaction

Genes annotated directly (1):
- mtm-1 (Phosphatidylinositol-3,5-bisphosphate 3-phosphatase mtm-1): involved in, IGI with mtm-6, vps-34 PMID:12788949

Further genes annotated to more specific terms (6):
- abl-1 (F-actin binding domain-containing protein;Tyrosine-protein kinase;Tyrosine-protein kinase abl-1)
- mtm-3 (Phosphatidylinositol-3,5-bisphosphate 3-phosphatase MTMR3)
- pdr-1 (E3 ubiquitin-protein ligase parkin;RBR-type E3 ubiquitin transferase;Ubiquitin-like domain-containing protein)
- srgp-1 (Rho-GAP domain-containing protein)
- swan-1 (WD_REPEATS_REGION domain-containing protein)
- tat-1 (Phospholipid-transporting ATPase tat-1)
